Organism: Mus musculus
Source: Gene Ontology annotations
Aspect: molecular function
Evidence codes: ISS sequence or structural similarity

Genes annotated directly (1):
- Aldh2: enables, ISS

GO term: phenylacetaldehyde dehydrogenase (NAD+) activity
Catalysis of the reaction: 2-phenylacetaldehyde + H2O + NAD+ = 2-phenylacetate + 2 H+ + NADH.
Identifier: GO:0008957
Parent terms: is a aldehyde dehydrogenase (NAD+) activity
